GO term: oxidoreductase activity, acting on a sulfur group of donors, cytochrome as acceptor
Species: Drosophila melanogaster
Database: Gene Ontology annotations
Description: Catalysis of an oxidation-reduction (redox) reaction in which a sulfur-containing group acts as a hydrogen or electron donor and reduces a cytochrome.
Identifier: GO:0016669
Synonyms: oxidoreductase activity, acting on sulphur group of donors, cytochrome as acceptor
Parent terms: is a oxidoreductase activity, acting on a sulfur group of donors
Aspect: molecular function
Evidence codes: TAS traceable author statement

Genes annotated directly (1):
- Alr (Augmenter of liver regeneration): enables, TAS (part of protein import into the intermembrane space via the disulfide relay system; occurs in mitochondrial intermembrane space; has input Cyt-c-p) PMID:32936885
